Organism: Homo sapiens
Source: ChEA3 tissue library, breast
Content: genes co-expressed with the factor in samples of this tissue

Co-expressed genes (300):
SNX18P10, CTAGE10P, RP11-436P7.2, SPANXN5, EPHA10, RP11-747H12.7, OR13D1, RP11-167P22.4, AC016831.6, RP11-93K22.1, RPL17P12, NFATC2, WI2-88277B6.1, OR2AS1P, OR51A7, ATP1B1P1, SMAP2, RP11-432M8.10, RP11-494K3.2, OC90, OR1AB1P, RP11-606M12.1, CDX2, SMAD9, RP11-384C12.1,
RP5-1163L11.2, OR8B8, KIAA1958, SPANXN1, GRIN2B, HSPE1P1, RP11-147B8.4, YTHDC1, OR5BQ1P, RP11-143H17.1, ENSAP1, TP53TG3E, RPS28P1, RP11-313I2.8, AWAT1, AF146191.8, RP11-1396O13.22, TRGVA, AC008265.2, TUBB7P, NWD2, AK9, RP11-419N10.6, IRGC, EIF4EBP2P3,
RASSF4, DNM1P17, RP11-93K22.7, RP11-187E13.3, TUBB8B, OR3B1P, OR2AS2P, RP11-568G20.2, RP11-529A4.5, RP11-232A1.2, RPL29P29, EIF4BP5, KRTAP20-3, OR6C73P, ZNF619P1, OR51G2, SSMEM1, KB-226F1.5, EI24P4, RP11-560G2.2, OR5J2, C22orf39, RP5-859M6.1, DPPA5P1, RP11-497J7.4,
RP11-320J16.1, RPL30P10, RP11-414C16.1, SIGLEC28P, REXO1L10P, PLA2G2F, IGLVI-63, RP11-160C18.5, OR8G2P, POTEB2, RP11-59D5__B.3, RP11-339D20.1, RP11-266L9.4, BOLA3P2, DNAAF3, RP11-788M5.3, HOXD10, BORCS7-ASMT, CPLX4, RP11-676F20.2, KB-1562D12.2, OR2D3, MGAT2P1, RP11-429P7.1, RP11-1281K21.2,
RP11-101K23.1, RP13-150K15.1, MRM3P1, OR5B10P, TRBV24-1, GPR78, SNX9, TRMT112P4, TBC1D3F, TP53TG3C, KCTD9P4, AKR1B1P2, RP11-453D16.2, AC009518.3, RP5-1049N15.2, CTD-2033A16.2, TPRX1P1, RP11-113C12.8, HNRNPA1P23, MTATP6P7, RP11-177N22.2, RP11-766H1.1, CYP3A7, RP11-345P4.6, RP11-1348G14.1,
ZNF665, C19orf47, APOOP5, REXO1L6P, OR51J1, RPS6P2, RP11-160H12.3, AC136352.1, ELL2P4, AHCYP7, INMT, RP11-592N21.1, RP4-724P12.2, CCNQP1, CNN2P10, GTF2F2P1, TOMM20P2, GLP1R, TP53TG3, OR10T2, RP11-25I15.1, DPH3P2, CPEB3, PHB1P16, CTAGE14P,
RP11-407P15.1, C18orf63, STOX2, HNRNPRP1, AC005779.2, MED15P1, GUCA1C, LYG2, HMGB3P13, OLFM5P, COX6B1P1, POTEB, VIPR2, PATE1, NMB, VN1R3, NR1H5P, RP6-191P20.3, RPS27P25, SAGE1, GABRA6, ASIC4, PSMC1P2, PMM2P1, KRTAP20-1,
RP11-51L5.3, RP11-382A18.3, MYMK, RPS3AP15, TRBV11-1, CICP17, CYP2C44, KIR2DS2, AP002414.1, MRPL57P6, RP11-50O21.1, RP11-268P4.2, NXPE4, PPP1R27, RP11-296O14.1, HSP90B3P, OR2K2, PRR30, Z95704.3, RP11-468N14.4, HNRNPCL4, PHB1P12, CNOT4, CHCHD3P1, POTEB3,
RPL12P5, NCAPGP2, LASP1NB, MTNR1B, PRSS38, CYCSP53, RP11-325K19.2, RPS24P14, GMEB1, CYP2A7P1, RARRES2P9, CTAGE3P, RP11-93H12.3, TUBB8, NFKBIB, ALG1L7P, KRTAP19-3, TFF2, RP11-307F22.2, TCF23, AKR7L, AC092933.4, HNRNPA1P74, ADAM30, DNAH1,
GABRQ, ELL2P1, RBM22P3, MCHR2, SPATA31E3P, BZW1P1, FAM9B, C6orf163, MYL10, AP000351.4, USHBP1, GPAA1P2, ACSS1, CEP164P1, RNF215, SLC30A2, ITGA2B, RP11-380D15.2, ZNF350, KIF6, CTC-527H23.1, CTAGE1, GOLGA8IP, REXO1L2P, DBIL5P2,
RP13-198D9.4, CASTOR3P, UBIAD1, XKRX, UQCRFS1P2, RP11-578F21.3, GDAP2, RNF185, ZNF850, RP11-646I6.3, UBQLNL, MTND4LP3, SEPTIN7P8, AP000350.6, PRKN, MAP2K1P1, RP11-401L13.4, GTF2IP7, LRIG2, TRIP10, GBGT1, CTB-75G16.1, TUBB8P7, RHBDL2, AHCYP5,
YPEL2, CELA2A, CTB-49A3.1, TP53TG3F, RP11-420H19.3, ZNF962P, LA16C-60G3.8, TYRO3, NOS2, NICN1, OMG, ANKRD34C, TTC21A, TPM3P4, RP1-34L19.1, CTD-2643K12.1, LDHBP2, RFPL1, IGLCOR22-1, AC079780.3, RP11-147I3.1, WFDC12, RLN3, METTL21C, BSX

Transcription factor: MECP2 (methyl-CpG binding protein 2)
